microRNA set: kinase activator activity (GO:0019209)
Species: Rattus norvegicus
Database: miEAA, GO Annotations indirect mature

microRNAs (3):
- rno-miR-27a-3p
- rno-miR-494-3p
- rno-miR-99a-5p
